OGN (Homo sapiens): relations recorded in MSigDB transcription factor motif sets

OGN has its expression controlled by MAX; MECOM; MYC; NF1; NKX2-1; PDX1; RXRB; VSX1.